# triacylglycerol biosynthesis

Organism: Homo sapiens
Source: HumanCyc, ConsensusPathDB

Genes (27):
- ABHD5 (abhydrolase domain containing 5, lysophosphatidic acid acyltransferase)
- AGPAT1 (1-acylglycerol-3-phosphate O-acyltransferase 1)
- AGPAT2 (1-acylglycerol-3-phosphate O-acyltransferase 2)
- AGPAT3 (1-acylglycerol-3-phosphate O-acyltransferase 3)
- AGPAT4 (1-acylglycerol-3-phosphate O-acyltransferase 4)
- AGPAT5 (1-acylglycerol-3-phosphate O-acyltransferase 5)
- DGAT1 (diacylglycerol O-acyltransferase 1)
- DGAT2 (diacylglycerol O-acyltransferase 2)
- GPAM (glycerol-3-phosphate acyltransferase, mitochondrial)
- GPAT2 (glycerol-3-phosphate acyltransferase 2, mitochondrial)
- GPAT3 (glycerol-3-phosphate acyltransferase 3)
- GPAT4 (glycerol-3-phosphate acyltransferase 4)
- LCLAT1 (lysocardiolipin acyltransferase 1)
- LPCAT3 (lysophosphatidylcholine acyltransferase 3)
- LPCAT4 (lysophosphatidylcholine acyltransferase 4)
- MBOAT1 (membrane bound glycerophospholipid O-acyltransferase 1)
- MBOAT2 (membrane bound glycerophospholipid O-acyltransferase 2)
- MBOAT7 (membrane bound acylglycerophosphatidylinositol O-acyltransferase MBOAT7)
- MOGAT1 (monoacylglycerol O-acyltransferase 1)
- MOGAT3 (monoacylglycerol O-acyltransferase 3)
- PLPP1 (phospholipid phosphatase 1)
- PLPP2 (phospholipid phosphatase 2)
- PLPP3 (phospholipid phosphatase 3)
- PLPP4 (phospholipid phosphatase 4)
- PLPPR2 (phospholipid phosphatase related 2)
- PLPPR3 (phospholipid phosphatase related 3)
- PLPPR4 (phospholipid phosphatase related 4)
